MP_INCREASED_OSTEOID_VOLUME
Mus musculus, MSigDB 2026.2.Mm, Mammalian Phenotype Ontology

increase in the amount of space occupied by newly formed organic bone matrix secreted by osteoblasts

Exact source: MP:0010926

Members (7):
Ano6, Dmp1, Dpp3, Ifitm5, Islr, Snx10, Vdr
